Organism: Xenopus tropicalis
Source: Gene Ontology annotations
Aspect: biological process
Evidence codes: IBA biological aspect of ancestor; IEA electronic annotation

Genes annotated directly (3):
- dlg1 (discs, large homolog 1): acts upstream of or within, IEA | involved in, IBA
- dlg2 (discs large homolog 2): acts upstream of or within, IEA | involved in, IBA
- dlg4 (discs, large homolog 4): acts upstream of or within, IEA | involved in, IBA

Genes annotated directly: acts upstream of or within, IEA (27):
cep89 chrna10 dlg3 doc2a doc2b elfn1 elfn2 gabrb1 gabrb2 gabrb3 grm1 htr1b htr1d htr4 htr7 htr7l LOC100496398 LOC116409541 LOC116412604 pmch pnoc rapsn sv2a sv2b sv2c
unc13a unc13c

Genes annotated directly: involved in, IBA (52):
LOC116411747, nhsl1, LOC100497949, hrh4.f5, htr2c, syt9, exoc4, htr1f, chrm1, slc18a3, LOC100489755, chrm3, agrn, syt3, htr2b, hrh4.f6, npy5r, cacnb1, grin1, cacnb2, chrm5, hrh4.g3, hrh4.f7, cacnb3, LOC116411749,
zng1a, sncg, hrh4.e1, spg11, apba3, syt10, chrm4, hrh1, chrm2, syt6, LOC116411746, sncb, apba1, LOC100496115, htr1e, nlgn3, cacnb4, hrh2, hrh4.d1, LOC116411748, hrh4.f2, LOC100494476, hrh4.g1, hrh4.f1, htr2a,
htr6, apba2

Further genes annotated to more specific terms (115):
adora2a, begain, cadps, cadps2, chat, chrna1, chrna4, chrna5, chrna6, chrna7, chrna9, chrnb1, chrnb2, chrnb3, chrnb4, chrnd, chrne, chrng, cnih3, cplx1, cplx2, cplx4, dedd2, fbxw8, fchsd1,
fchsd2, gabra1, gabra2, gabra3, gabra5, gabra6, gabrd, gabrg2, gabrg3, gabrp, gabrr1, gabrr3, glrb, gria1, gria2, gria3, gria4, grid1, grid2, grik1, grik2, grik3, grik4, grik5, grik5l,
grin2a, grin2b, grin2c, grin2d, grin3b, insyn1, insyn2a, lin7a, lin7b, lin7c, lman1l, LOC100486148, LOC100487782, LOC100490720, LOC100491227, LOC100496796, LOC100497338, LOC101732933, LOC101735178, LOC116410948, napa, napb, npff, otof, pdzd11,
prrt2, ric3, rimbp2, rims1, rims2, rims3, rph3a, rph3al, slc17a6, slc17a7, slc17a8, slc5a7, slc6a2, slc6a5, snap23, snap25, snap29, snapin, snca, stac3, stx1b, stx2, stxbp1, stxbp2, stxbp3,
syn1, syn2, syn3, syt1, syt11, syt13, syt2, syt4, syt5, syt7, syt8, th2, unc13b, XB5845204, znf385b

GO term: chemical synaptic transmission
The vesicular release of classical neurotransmitter molecules from a presynapse, across a chemical synapse, the subsequent activation of neurotransmitter receptors at the postsynapse of a target cell (neuron, muscle, or secretory cell) and the effects of this activation on the postsynaptic membrane potential and ionic composition of the postsynaptic cytosol. This process encompasses both spontaneous and evoked release of neurotransmitter and all parts of synaptic vesicle exocytosis. Evoked transmission starts with the arrival of an action potential at the presynapse.
Identifier: GO:0007268
Parent terms: is a anterograde trans-synaptic signaling
Child terms with annotated genes: synaptic transmission, dopaminergic (5); neurotransmitter secretion (49); neuron-neuron synaptic transmission (1); synaptic transmission, cholinergic (19); neuromuscular synaptic transmission (13); synaptic transmission, glutamatergic (27); synaptic transmission, GABAergic (19); synaptic transmission, glycinergic (2); chemical synaptic transmission, postsynaptic (8)
